GO term: tRNA (cytidine-N5)-methyltransferase activity
Species: Arabidopsis thaliana
Database: Gene Ontology annotations
Description: Catalysis of the reaction: a cytidine in tRNA + S-adenosyl-L-methionine = a 5-methylcytidine in tRNA + S-adenosyl-L-homocysteine + H+. This modification can occur on several residues, including cytidine(34), cytidine(40), cytidine(48), and cytidine(49).
Identifier: GO:0016428
Synonyms: tRNA (cytidine-5-)-methyltransferase activity; tRNA (cytosine-5-)-methyltransferase activity
Parent terms: is a tRNA (cytidine) methyltransferase activity
Aspect: molecular function
Evidence codes: IBA biological aspect of ancestor; IDA direct assay; IEA electronic annotation

Genes annotated directly (3):
- AT4G40000 (S-adenosyl-L-methionine-dependent methyltransferases superfamily protein): enables, IEA; IBA
- AT2G22400 (S-adenosyl-L-methionine-dependent methyltransferases superfamily protein): enables, IDA PMID:28062751; IEA
- DNMT2 (DNA methyltransferase-2): enables, IBA; IEA
